Structure: larval abdominal segment 4
Species: Drosophila melanogaster
Database: Alliance of Genome Resources curated wild-type expression
Description: Any abdominal segment 4 of the larva.
Identifier: FBbt:00001751
Parent terms: is a abdominal segment 4; is a larval abdominal segment A2-7

Genes expressed here (1):
- eve (even skipped): (first instar larval stage, immunohistochemistry) PMID:26439528
